microRNA set: GO0005245 voltage gated calcium channel activity
Species: Mus musculus
Database: miEAA, miRWalk GO mature

microRNAs (15):
mmu-let-7b-5p, mmu-miR-136-5p, mmu-miR-15a-5p, mmu-miR-17-5p, mmu-miR-181a-5p, mmu-miR-190a-5p, mmu-miR-223-3p, mmu-miR-301b-3p, mmu-miR-324-3p, mmu-miR-340-5p, mmu-miR-34b-5p, mmu-miR-362-5p, mmu-miR-541-5p, mmu-miR-758-3p, mmu-miR-7b-5p
